Gene set: peyronie's disease
Species: Homo sapiens
Database: Harmonizome dataset DISEASES Text-mining Gene-Disease Association Evidence Scores
Description: OMIM mapping confirmed by DO. [SN]. (Human Disease Ontology, DOID_8616)
Set type: disease
Association: gene-disease associations from automated text-mining of biomedical literature
Measurement: association by text-mining

Genes (55):
KLHL27, PDE5A, IFNA2, TGFB1, CUL9, SMAD3, SMAD2, SEPTIN3, TGFB3, ADRA1D, DCN, CCN2, FN1, TGFBR1, SOD2, IFNA1, CD80, GNB1L, PTN, ACTA1, SMTN, SMAD6, HDAC2, SMAD7, CCL2,
ACOT13, SERPINE1, WNT2, SERPINH1, FGF2, ARHGDIA, TSKU, SETD1A, TGFB2, NOS3, UROS, SMAD4, TIMP1, ID2, DNTT, ELAVL1, NOS1, CD34, AMD1, ELN, MMP11, FST, TAGLN, PLG, MSTN,
TP53, ALLC, HLA-DRB1, HMOX1, HCRT
